Organism: Homo sapiens
Source: Harmonizome dataset GO Biological Process Annotations 2025
Set type: biological process
Association: gene-biological process associations from curated gene annotations
Measurement: association by literature curation

Genes (32):
DNAJC10, MYL3, GABARAPL2, MSH2, ATP2A1, TOR1AIP1, DNAJC9, AHSA1, TOR1AIP2, DNAJB11, DNAJB2, MYBPC3, PFN1, VMP1, RGN, ALDOB, TPM1, MSH3, SSBP1, PFN2, TNNT3, CHTOP, MSH6, DNAJC24, UHRF1,
FGF10, PLSCR1, HNRNPU, TNNT2, SETMAR, MYL4, DNAJB1

Gene set: positive regulation of ATP-dependent activity
Link: http://amigo.geneontology.org/amigo/term/GO:0032781
